Cell type: Basophils, Skin
Species: Homo sapiens
Database: singleCellBase
Papers: A Cancer Cell Program Promotes T Cell Exclusion and Resistance to Checkpoint Blockade
Tissue: Skin

Markers, PMID 30388455 (7):
- CD69 (CD69 molecule)
- ENPP3 (ectonucleotide pyrophosphatase/phosphodiesterase 3)
- CD63 (CD63 molecule)
- TLR4 (toll like receptor 4)
- IL3RA (interleukin 3 receptor subunit alpha)
- LAMP1 (lysosome associated membrane protein 1)
- ICAM1 (intercellular adhesion molecule 1)
